Gene set: FXYD3 IDG ionchannel ARCHS4 coexpression
Species: Homo sapiens
Database: Enrichr library ARCHS4 IDG Coexp
Set type: genes whose expression correlates most with the named gene across public RNA-seq samples
Resource: http://amp.pharm.mssm.edu/archs4

Genes (299):
ESRP2, CNNM4, CLCA4, SACK1H, AHCYL2, C1orf87, NOX1, ELMO3, MISP, MUC20, GALNT12, CMTM4, MOGAT2, DCDC2B, AQP3, UBXN10, SPEF1, SELENBP1, CAPN9, ESRRA, TSPAN8, GMDS, B3GNT3, CDX1, TMEM54,
MSMB, MUC12, ENTPD8, VDR, GAS2L2, CTNND1, ABHD17C, GJB3, SLC26A2, MS4A8, CD164L2, CWH43, NXPE4, CALML4, TMC4, AQP8, ITLN1, INAVA, CFAP100, CLXN, AQP5, CRB3, CES3, RBM47, KRT20,
SPINT2, MS4A12, ETHE1, TRIM29, EPS8L3, CAPN5, ALS2CL, SAXO2, SLC51B, CYP4F12, ARHGEF16, RP11-467J12.4, EPN3, WFDC2, RIPK4, BICDL2, CCDC17, PTK6, REG4, TRIM31, TMEM45B, TRIM15, TUBA4B, EHF, LRRC23,
CRACDL, GDPD3, CEACAM7, INSL5, NXPE1, TMEM125, PRSS8, NET1, MYO1D, CA7, DNAI1, IGHA2, CKMT1A, NHERF4, VILL, LGALS4, PLS1, MAPK15, C1orf116, PERP, SDR16C5, NBL1, TPPP3, KIAA1671, PRSS22,
BPIFA1, TUBB4B, KRT19, MTMR11, ANXA8, DSC2, TMPRSS4, ISX, SHROOM3, ERBB3, LRRC46, GJB5, CCDC190, CA4, ANXA8L1, BAIAP2L1, CDX2, CIMIP1, AGR2, OTOP2, CEACAM5, CAPN1, PRR15, DHRS9, TMPRSS2,
TMEM190, GPX2, ST14, CFAP157, IHH, LAD1, JUP, GNA11, TJP3, C9orf152, CDC42BPG, CDC42EP5, SLC9A2, BEST4, CLDN8, ADGRF4, CFAP45, PLAAT2, PPP1R14D, CLDN3, SLPI, MYH14, SCNN1A, USH1C, EPB41L4B,
ALDH3A1, CLRN3, CIBAR2, POF1B, GCNT3, MUC13, CLDN7, WDR38, TACSTD2, RAB25, CBLC, CFAP141, CHP2, ST6GALNAC1, FAM216B, GJB4, ALDH3B1, PLEKHG6, BTNL3, LRRC31, ATP2C2, DUOXA1, FABP1, TSPAN1, CES2,
GUCA2A, SERINC2, ERN2, MPZL2, SLC44A4, MUC2, RSPH1, ADTRP, IRF6, CDHR5, EPCAM, MUC4, GPR15LG, PRDX5, LYPD8, HHLA2, TRPM4, CCL15-CCL14, FOXJ1, ENTPD5, CXCL17, ZMYND10, TMEM184A, RHOD, MST1R,
SACK1E, MUC1, HSD11B2, PLEKHS1, PTPRH, FERMT1, CYB561, CA2, STARD10, RHOV, ADH7, ZG16, MAPK13, ZBTB7C, CDS1, GPA33, TMIGD1, SLC26A3, CLTB, TEKT1, PYY, LRRC10B, GPR87, CIB1, SDCBP2,
B4GALNT3, CYP2F1, CLDN23, S100P, CFAP73, F11R, CR392000.1, GUCY2C, FCGBP, CCDC78, ELF3, ESRP1, STAP2, PIGR, KLF5, WFDC6, CANT1, PSCA, CAPS, PHGR1, MAL2, ARL14, UGT1A10, SPINT1, TFF3,
BPIFB1, CEACAM1, CAPSL, CKMT1B, SLC9A3, CDC50B, CYP4B1, CFAP90, ATP8B1, CLDN4, AGR3, ADH1C, CDHR3, GUCA2B, CDH1, PRR15L, SDC1, BTNL8, CAPN8, VSIG2, MYO5B, LLGL2, LDLRAD1, GIPC1, AP1M2,
FUT3, RAPGEFL1, CDH17, AOC1, SCNN1B, SMIM22, NHSL3, EPS8L2, TST, SNTN, CEACAM6, SFN, S100A14, LSR, CFAP65, PKP3, TMEM238L, GGT6, DNAI2, GALNT3, CGN, SOWAHB, DSG2, CD9
